Organism: Homo sapiens
Source: miEAA, miRPathDB GO Molecular function mature

microRNAs (11):
- hsa-miR-103a-3p
- hsa-miR-16-5p
- hsa-miR-192-5p
- hsa-miR-215-5p
- hsa-miR-22-3p
- hsa-miR-4708-3p
- hsa-miR-519a-3p
- hsa-miR-519b-3p
- hsa-miR-519c-3p
- hsa-miR-553
- hsa-miR-615-3p

microRNA set: microtubule binding
